Abnormal Osteoblast Differentiation MP:0008395
Mus musculus, Enrichr library MGI Mammalian Phenotype Level 4 2024

Set type: genes associated with a phenotype
Resource: http://www.informatics.jax.org/

Genes (27):
Atf4, Gja1, Fblim1, Igf2, Col1a1, Dlx5, Kdm6b, Twist2, Twist1, Nr3c1, Il10, Creb3l1, Wwox, Stat1, Nbr1, Sp3, Rassf2, Tob1, Il6, Pparg, Runx2, Tbx22, Prkcd, Dkk2, Akr1a1,
Pthlh, Fgf18
